# inositol hexakisphosphate binding

Organism: Aspergillus nidulans FGSC A4
Source: Gene Ontology annotations
Aspect: molecular function
Evidence codes: IBA biological aspect of ancestor; IEA electronic annotation

Binding to inositol hexakisphosphate.

Genes annotated directly (3):
- dbp5 (ATP-dependent RNA helicase DBP5): contributes to, IEA
- ANIA_01157 (protein gle1): enables, IBA
- ANIA_04993 (peptide alpha-N-acetyltransferase MAK3): enables, IEA

Identifier: GO:0000822
Synonyms: InsP6 binding; IP6 binding
Parent terms: is a anion binding; is a alcohol binding
